Organism: Saccharomyces cerevisiae S288C
Source: Saccharomyces Genome Database phenotype annotations (part 1 of 2)

Genes whose perturbation gives this phenotype (459):
- SWD2: conditional, systematic mutation set PMID:23390603
- PRP43: conditional, systematic mutation set PMID:23390603
- YCR085W: null, homozygous diploid, competitive growth PMID:16738548
- YCR049C: null, homozygous diploid, competitive growth PMID:16738548
- CIN1: overexpression, classical genetics, supersensitive PMID:2403635; null, classical genetics PMID:2407611; reduction of function, classical genetics PMID:9201714; 5 more
- ERG5: null, homozygous diploid, competitive growth PMID:16738548
- HPR1: null, homozygous diploid, systematic mutation set, moderate growth defect PMID:16729036
- PCA1: null, homozygous diploid, competitive growth PMID:16738548
- CIA1: reduction of function, systematic mutation set PMID:23390603
- VPS20: null, homozygous diploid, competitive growth PMID:16738548
- ISC1: null, classical genetics, sensitivity to benomyl is increased relative to wt but less severe than that of a bub1 null mutant PMID:32205408
- CEF1: conditional, systematic mutation set PMID:23390603
- MPS1: conditional, systematic mutation set PMID:23390603
- YKE2: null, classical genetics PMID:9463374; null, systematic mutation set, strong sensitivity PMID:14661025; null, homozygous diploid PMID:16157669; 1 more
- VPS65: null, systematic mutation set, weak sensitivity PMID:14661025
- OPI9 (Dubious open reading frame; unlikely to encode a functional protein, based on available experimental and comparative sequence data; partially overlaps the verified ORF VRP1/YLR337C): null, homozygous diploid, systematic mutation set, moderate growth defect PMID:16729036
- SNF7: null, homozygous diploid, competitive growth PMID:16738548
- ULP2: null, classical genetics PMID:10713161
- CHS3: null, heterozygous diploid PMID:18245329
- KCS1: null, homozygous diploid PMID:16157669
- STS1: reduction of function, systematic mutation set PMID:23390603
- SLZ1: null, homozygous diploid, competitive growth PMID:16738548
- CIK1: null, classical genetics PMID:10087265
- TRX1: null, heterozygous diploid PMID:18245329
- LSC2: null, homozygous diploid, competitive growth PMID:16738548
- YBR292C: null, homozygous diploid, competitive growth PMID:16738548
- SER1: null, homozygous diploid, competitive growth PMID:16738548
- SDH8: null, homozygous diploid, competitive growth PMID:16738548
- SHE4 (She4p): null, homozygous diploid, systematic mutation set, moderate growth defect PMID:16729036
- MTW1: reduction of function, classical genetics PMID:36269765
- STH1: conditional, systematic mutation set PMID:23390603
- VAC14: null, systematic mutation set, moderate sensitivity PMID:14661025
- HOM6 (homoserine dehydrogenase): null, homozygous diploid, competitive growth PMID:16738548
- MAP1: null, homozygous diploid, systematic mutation set, moderate growth defect PMID:16729036
- DAM1: conditional, systematic mutation set PMID:23390603
- UCC1: null, homozygous diploid, competitive growth PMID:16738548
- NCL1: null, systematic mutation set, weak sensitivity PMID:14661025; null, homozygous diploid, competitive growth PMID:16738548; null, classical genetics, hypersensitive to benomyl; rescued by additional copies of TUB1 or TUB3 PMID:37675603
- CDC37: conditional, systematic mutation set PMID:23390603
- BUD30: null, homozygous diploid PMID:16157669
- TUB1: reduction of function, classical genetics PMID:30517687; null, heterozygous diploid PMID:30517687; reduction of function, heterozygous diploid PMID:30517687; 6 more
- IRA2: null, homozygous diploid, competitive growth PMID:16738548
- CDC55: null, classical genetics PMID:8994825
- SAC6: null, systematic mutation set, weak sensitivity PMID:14661025
- MAD3: unspecified, classical genetics, form microcolonies; 20-50 dead cells PMID:1651172; null, classical genetics, continue to divide in microcolony assay PMID:10704439; unspecified, classical genetics PMID:10704439; 3 more
- TRM1 (tRNA (guanine26-N2)-dimethyltransferase): null, homozygous diploid, systematic mutation set, moderate growth defect PMID:16729036
- TIF34: reduction of function, systematic mutation set PMID:23390603
- PLC1: null, homozygous diploid PMID:16157669
- YPL238C: reduction of function, systematic mutation set PMID:23390603
- NGR1: null, heterozygous diploid PMID:18245329
- PFD1: null, systematic mutation set, moderate sensitivity PMID:14661025; null, homozygous diploid PMID:16157669; null, homozygous diploid, systematic mutation set, moderate growth defect PMID:16729036; 1 more
- CTF18 (Ctf18p): null, homozygous diploid PMID:16157669
- BCK2: overexpression, systematic mutation set PMID:27551064
- YBP1: null, homozygous diploid, competitive growth PMID:16738548
- AHC1: null, homozygous diploid, competitive growth PMID:16738548
- ERG13: reduction of function, systematic mutation set PMID:23390603
- SPC29: conditional, systematic mutation set PMID:23390603
- SRV2: null, systematic mutation set, weak sensitivity PMID:14661025
- BDF1: null, systematic mutation set, strong sensitivity PMID:14661025; null, homozygous diploid, systematic mutation set, strong growth defect PMID:16729036
- POL32: null, homozygous diploid, competitive growth PMID:16738548
- SNT309: null, systematic mutation set, moderate sensitivity PMID:14661025
- HFA1: null, homozygous diploid, competitive growth PMID:16738548
- SET6: null, systematic mutation set, strong sensitivity PMID:14661025
- HOP2: null, systematic mutation set, weak sensitivity PMID:14661025
- GPB2: null, homozygous diploid, competitive growth PMID:16738548
- YBR197C: null, homozygous diploid, competitive growth PMID:16738548
- HHT2 (histone H3): conditional, classical genetics, permissive temperature (30°C), strain carries deletions of the HHT1 and HHT2 genes encoding identical proteins; mutant histone H3 i PMID:21685365
- INP52: null, systematic mutation set, moderate sensitivity PMID:14661025
- EAF1 (Eaf1p): null, classical genetics PMID:15353583
- ADE3: null, homozygous diploid, competitive growth PMID:16738548
- YIH1: null, homozygous diploid, competitive growth PMID:16738548
- TRE2: reduction of function, systematic mutation set PMID:23390603
- KIP3: null, large-scale survey PMID:16729061
- VAC7: null, large-scale survey PMID:10407277
- TUB3: null, classical genetics PMID:14573467; null, systematic mutation set, moderate sensitivity PMID:14661025; null, large-scale survey PMID:16729061; 2 more
- YDJ1: null, systematic mutation set, weak sensitivity PMID:14661025; null, homozygous diploid PMID:16157669
- YAP1: null, homozygous diploid, competitive growth PMID:16738548
- BFA1: null, classical genetics PMID:15147270; null, homozygous diploid, systematic mutation set, moderate growth defect PMID:16729036
- MAY24: null, homozygous diploid, competitive growth PMID:16738548
- NAT3: null, classical genetics PMID:12783868; null, homozygous diploid PMID:16157669
- LDB7: null, systematic mutation set, weak sensitivity PMID:14661025
- TOP3: null, classical genetics PMID:17571075
- DMO1: null, homozygous diploid, increased sensitivity to benomyl relative to wt PMID:17024086
- TMA19: null, classical genetics PMID:16806052
- LTE1 (mitotic regulator LTE1): null, homozygous diploid, competitive growth PMID:16738548
- SGT1: reduction of function, classical genetics PMID:19073600
- CHL4: null, classical genetics PMID:12589047; null, homozygous diploid PMID:16157669; null, classical genetics PMID:22426531
- ARP4 (Arp4p): conditional, classical genetics, permissive temperature (23°C) PMID:17452364; conditional, systematic mutation set PMID:23390603; reduction of function, systematic mutation set PMID:23390603
- HHT1: conditional, classical genetics, permissive temperature (30°C), strain carries deletions of the HHT1 and HHT2 genes encoding identical proteins; mutant histone H3 i PMID:21685365
- CTF8: null, homozygous diploid PMID:16157669
- PSP2: null, homozygous diploid, competitive growth PMID:16738548
- BUD31: null, systematic mutation set, moderate sensitivity PMID:14661025; null, homozygous diploid, systematic mutation set, moderate growth defect PMID:16729036
- PDS1: null, classical genetics PMID:12050115
- CBF1: null, homozygous diploid PMID:16157669
- BOL3: null, homozygous diploid, competitive growth PMID:16738548
- YNL203C: null, homozygous diploid, competitive growth PMID:16738548
- SRP1: conditional, classical genetics, permissive temperature (25°C) PMID:18984568
- DBF2: null, homozygous diploid, competitive growth PMID:16738548
- URA2: null, homozygous diploid, competitive growth PMID:16738548
- CSM1 (Csm1p): null, classical genetics PMID:15023545; null, homozygous diploid, competitive growth PMID:16738548
- SWR1: null, systematic mutation set, moderate sensitivity PMID:14661025; null, classical genetics PMID:15353583; null, homozygous diploid, competitive growth PMID:16738548; 1 more
- CCR4: null, classical genetics PMID:12395202
- CCT6: conditional, systematic mutation set PMID:23390603
- CIN8: overexpression, classical genetics, independent colony formation or size reduced relative to wildtype PMID:10454593; null, large-scale survey PMID:16729061
- YCR025C (uncharacterized protein): null, homozygous diploid, competitive growth PMID:16738548
- MRPL28: null, systematic mutation set, weak sensitivity PMID:14661025
- ARO1: null, homozygous diploid, competitive growth PMID:16738548
- YNL205C: null, homozygous diploid, competitive growth PMID:16738548
- RPS22A: null, systematic mutation set, weak sensitivity PMID:14661025
- YML084W: null, homozygous diploid, competitive growth PMID:16738548
- MFB1: null, systematic mutation set, weak sensitivity PMID:14661025
- QRI5: null, homozygous diploid, competitive growth PMID:16738548
- BRR6: conditional, classical genetics, permissive temperature (30°C), growth defect exacerbated by benomyl, a microtubule depolymerizing agent PMID:34549174
- MFT1: null, homozygous diploid, competitive growth PMID:16738548
- ESA1: conditional, systematic mutation set PMID:23390603
- YBR032W: null, systematic mutation set, moderate sensitivity PMID:14661025
- PSO2: null, homozygous diploid, competitive growth PMID:16738548
- CTP1: null, homozygous diploid, competitive growth PMID:16738548
- THR1 (homoserine kinase): null, homozygous diploid, competitive growth PMID:16738548
- NIP1: reduction of function, systematic mutation set PMID:23390603
- ESBP6: null, systematic mutation set, weak sensitivity PMID:14661025
- EFT2: reduction of function, systematic mutation set PMID:34663920
- DEF1: null, systematic mutation set, strong sensitivity PMID:14661025
- CCT4: conditional, systematic mutation set PMID:23390603; reduction of function, systematic mutation set PMID:23390603
- YPL077C: null, systematic mutation set, weak sensitivity PMID:14661025; null, homozygous diploid, competitive growth PMID:16738548
- TYC1: null, classical genetics PMID:29883473
- KAR3: null, classical genetics, sensitivity to benomyl is increased relative to wt but less severe than that of a bub1 null mutant PMID:32205408
- AKR1 (palmitoyltransferase AKR1): null, systematic mutation set, moderate sensitivity PMID:14661025
- AHC2: null, homozygous diploid, competitive growth PMID:16738548
- BEM2 (GTPase-activating protein BEM2): null, classical genetics PMID:9348527; null, systematic mutation set, weak sensitivity PMID:14661025; null, homozygous diploid PMID:16157669
- BUB1: null, systematic mutation set, weak sensitivity PMID:14661025; null, classical genetics PMID:18081426; reduction of function, classical genetics PMID:18081426; 1 more
- SAS10: reduction of function, systematic mutation set PMID:23390603
- SIT4: null, homozygous diploid PMID:16157669
- YCR050C: null, homozygous diploid, competitive growth PMID:16738548
- TOR2: conditional, systematic mutation set PMID:23390603
- PRE5: reduction of function, systematic mutation set PMID:23390603
- CNS1: conditional, systematic mutation set PMID:23390603
- YNL115C: null, homozygous diploid, competitive growth PMID:16738548
- YGL072C: null, systematic mutation set, moderate sensitivity PMID:14661025
- BIM1: null, classical genetics, permissive temperature (25°C) PMID:9398684; null, systematic mutation set, weak sensitivity PMID:14661025; null, large-scale survey PMID:16729061; 1 more
- SPC72: null, systematic mutation set, moderate sensitivity PMID:14661025
- CLA4: null, homozygous diploid, competitive growth PMID:16738548
- LSC1: null, homozygous diploid, competitive growth PMID:16738548
- GPB1: null, homozygous diploid, competitive growth PMID:16738548
- MTR4: reduction of function, classical genetics PMID:21919057
- DIP5: null, homozygous diploid, competitive growth PMID:16738548
- MAD2: null, classical genetics, form microcolonies; 20-50 dead cells PMID:1651172; null, classical genetics PMID:10436016; null, classical genetics PMID:12473689; 4 more
- CDC31: conditional, systematic mutation set PMID:23390603
- PRP16: conditional, systematic mutation set PMID:23390603
- SIR4: null, heterozygous diploid PMID:18245329
- TGL2: null, classical genetics, increased sensitivity to benomyl relative to wt; treatment with oleic acid fully complements this se PMID:19959834
- NAT1: overexpression, classical genetics, independent colony formation or size reduced relative to wildtype PMID:10454593
- GIM3: null, classical genetics PMID:9463374; null, systematic mutation set, strong sensitivity PMID:14661025
- PPA2: null, homozygous diploid PMID:16157669
- ELM1: null, systematic mutation set, weak sensitivity PMID:14661025
- GDA1: null, heterozygous diploid PMID:18245329
- FYV6: null, systematic mutation set, strong sensitivity PMID:14661025
- YBP2: null, classical genetics PMID:18286174
- ERG2: null, homozygous diploid PMID:16157669
- YJL009W: reduction of function, systematic mutation set PMID:23390603
- POB3: conditional, systematic mutation set PMID:23390603
- YJL032W: reduction of function, systematic mutation set PMID:23390603
- RPS2: reduction of function, systematic mutation set PMID:23390603
- MDM20: null, classical genetics PMID:12783868; null, homozygous diploid PMID:16157669
- MPS2: conditional, systematic mutation set PMID:23390603
- GIM4: null, classical genetics PMID:9463374; null, systematic mutation set, weak sensitivity PMID:14661025; null, homozygous diploid PMID:16157669; 1 more
- GIM5: null, classical genetics PMID:9463374; null, systematic mutation set, strong sensitivity PMID:14661025; null, classical genetics, hypersensitive to benomyl; not rescued by additional copies of TUB1 or TUB3 PMID:37675603
- ARO7: null, homozygous diploid, competitive growth PMID:16738548
- GUP2: null, systematic mutation set, weak sensitivity PMID:14661025
- YNL140C: null, homozygous diploid, competitive growth PMID:16738548
- TOF2: null, homozygous diploid, increased sensitivity to benomyl relative to wt PMID:17024086
- SGN1: overexpression, systematic mutation set PMID:27551064
- CSF1: null, homozygous diploid, competitive growth PMID:16738548
- SWC3: null, homozygous diploid, competitive growth PMID:16738548; null, classical genetics, hypersensitive to benomyl; rescued by additional copies of TUB1 or TUB3 PMID:37675603
- YDR442W: null, systematic mutation set, moderate sensitivity PMID:14661025
- HOM3: null, homozygous diploid, competitive growth PMID:16738548
- SPC105: reduction of function, classical genetics, same phenotype observed for Spc105-5A(235T), Spc105-5A(313T), and Spc105-6A; wild-type levels of res PMID:27170178
- RTR2: null, heterozygous diploid PMID:18245329
- NPP1: null, homozygous diploid, competitive growth PMID:16738548
- SAD1: conditional, systematic mutation set PMID:23390603
- HIR3: null, systematic mutation set, weak sensitivity PMID:14661025
- PIN4: null, homozygous diploid, competitive growth PMID:16738548
- THP2 (Thp2p): null, homozygous diploid, competitive growth PMID:16738548
- ALF1: null, classical genetics PMID:9265649; null, homozygous diploid, systematic mutation set, strong growth defect PMID:16729036; null, homozygous diploid, competitive growth PMID:16738548
- PNT1: null, homozygous diploid, competitive growth PMID:16738548
- MDM12: null, homozygous diploid PMID:16157669
- RPB9: null, classical genetics PMID:12395202
- MCM21: null, homozygous diploid PMID:16157669; null, heterozygous diploid PMID:18245329
- SNF4: null, homozygous diploid PMID:16157669
- GET2: null, homozygous diploid, systematic mutation set, moderate growth defect PMID:16729036
- VPS29 (retromer subunit VPS29): null, homozygous diploid, systematic mutation set, moderate growth defect PMID:16729036
- PHO80: null, homozygous diploid PMID:16157669
- ACH1: null, homozygous diploid, competitive growth PMID:16738548
- CDC10: null, systematic mutation set, weak sensitivity PMID:14661025
- MPS3: conditional, systematic mutation set PMID:23390603
- PDX1: null, homozygous diploid, competitive growth PMID:16738548
- DUG2: null, homozygous diploid, competitive growth PMID:16738548
- RSM24 (mitochondrial 37S ribosomal protein mS35 RSM24): null, homozygous diploid PMID:16157669
- YAH1: conditional, systematic mutation set PMID:23390603
- PMP1: null, homozygous diploid, competitive growth PMID:16738548
- SPP382: reduction of function, systematic mutation set PMID:23390603
- ARO4: null, heterozygous diploid PMID:18245329
- NDD1: null, heterozygous diploid PMID:18245329
- RIM21: null, homozygous diploid PMID:16157669
- ACT1: conditional, systematic mutation set PMID:23390603
- SQT1: conditional, systematic mutation set PMID:23390603
- RTK1: null, homozygous diploid, competitive growth PMID:16738548
- MTC4: null, homozygous diploid, competitive growth PMID:16738548
- UFD1: conditional, systematic mutation set PMID:23390603
- POL1: conditional, systematic mutation set PMID:23390603
- YBR089W: reduction of function, systematic mutation set PMID:23390603
- SKI6: conditional, classical genetics, permissive temperature (25°C) PMID:21919057
- PAC2: null, classical genetics PMID:9215891; reduction of function, classical genetics PMID:9201714; null, systematic mutation set, weak sensitivity PMID:14661025; 4 more
- SHE1: null, homozygous diploid, systematic mutation set, moderate growth defect PMID:16729036
- LEA1: null, systematic mutation set, weak sensitivity PMID:14661025
- CCE1: null, systematic mutation set, weak sensitivity PMID:14661025
- NUP116: reduction of function, systematic mutation set PMID:23390603
- MAD1 (coiled-coil domain-containing protein MAD1): unspecified, classical genetics, form microcolonies; 20-50 dead cells PMID:1651172; null, classical genetics, continue to divide in microcolony assay PMID:10704439; null, classical genetics PMID:12473689; 3 more
- MOT3: null, homozygous diploid, competitive growth PMID:16738548
- YLL037W: reduction of function, systematic mutation set PMID:23390603
- PRP22: conditional, systematic mutation set PMID:23390603
- ACC1: reduction of function, classical genetics PMID:21919057
- AVO1: reduction of function, systematic mutation set PMID:23390603
- HPC2: null, homozygous diploid PMID:16157669
- MOG1 (Ran GTPase-binding protein MOG1): null, homozygous diploid, systematic mutation set, moderate growth defect PMID:16729036
- TAF14: null, homozygous diploid, systematic mutation set, strong growth defect PMID:16729036
- NAB3: overexpression, systematic mutation set PMID:27551064
- MTC2: null, homozygous diploid, competitive growth PMID:16738548
- SEC61: conditional, systematic mutation set PMID:23390603
- DSL1: conditional, systematic mutation set PMID:23390603

Phenotype: resistance to chemicals: decreased (benomyl)
Parent terms: is a resistance to chemicals: decreased
